Organism: Homo sapiens
Source: Harmonizome dataset HMDB Metabolites of Enzymes
Set type: metabolite
Association: protein-metabolite associations by manual literature curation
Measurement: association by literature curation

Genes (34):
APOA1 APOA4 APOA5 APOB APOC3 APOE CD36 CEL CES1 CETP CPT1A CPT1B CPT2 DGAT1 DGAT2 LIPA LIPC LIPE LIPF LIPG LPL MGLL MOGAT1 MOGAT2 MOGAT3
MTTP P4HB PLB1 PNLIP PNLIPRP1 PNLIPRP2 PNPLA3 PNPLA4 SLC27A1

Gene list: TG(15:0/18:3(9Z,12Z,15Z)/22:5(7Z,10Z,13Z,16Z,19Z))
Link: http://www.hmdb.ca/metabolites/HMDB43653
